# EPIDIDYMIS

Organism: Homo sapiens
Source: Enrichr library TISSUES Experimental 2025
Set type: genes or proteins expressed in a tissue or cell type
Resource: https://tissues.jensenlab.org/Search

Genes (2234):
GOSR1, ANO6, TMOD2, TBC1D8B, AFAP1L2, KCNJ16, BLVRB, MBD5, CREB1, FANCE, CMTM2, PCNP, MEIG1, NAE1, PDE4B, CS, KMT2A, ATP5F1A, SLC4A9, KLK10, MMP12, SLX9, ANXA11, QSOX2, TPGS1,
BOC, ZNF518B, MAPK8IP1, WNT7B, ZNF185, TPP2, CCDC42, OSCP1, FAIM, SLC3A2, ZNF514, FAM13A, WDR33, FKBP8, FRMPD2, GVQW3, FIP1L1, SPATA2, NSUN5, COQ4, RSRC2, NPR1, MTCH1, SLC25A2, TIPRL,
NEDD1, CRTC1, ZRSR2, RBM34, ITPRIPL1, XPC, SLC25A12, KCNN4, GALNS, WDR86, FUBP1, TRAPPC2, GLTP, MAPK6, ABCD3, RBBP7, TAMALIN, HNRNPL, MAN2B1, GPR88, LYSMD4, RAD23B, ERH, ARMC10, ALDH4A1,
GPATCH2, CEMP1, DNAJC2, RXRB, SMARCC2, GFOD1, DEPDC4, GPR75-ASB3, AS3MT, FAM131A, SLC60A2, SNX1, CARD16, CWC25, NYAP2, PSMC5, EFHC1, GID8, ZNF599, ACSL5, CDC16, SF3B6, NPC2, ZNF287, CCT7,
STAB1, POLR1D, DRG2, ARL6IP4, ESRP2, RNF220, PDE4DIP, GALNT3, CDYL, HMGCR, MPHOSPH8, TTPAL, RINL, RYR3, SMCR8, CHID1, OTP, SPOUT1, OSBPL5, EFNA2, GNB1L, ZDHHC18, HAUS8, NODAL, EPS8,
RPAP3, SET, UNG, GGTLC1, SF1, COMMD8, CHSY3, PRDM11, FAM174B, SETDB1, RPL10L, TNFSF10, HTATSF1, TRPC1, SKIL, ACOT6, ASCC3, FUOM, SFRP2, SUCLG1, COPS7B, SIGLECL1, MGAT5B, CWC22, NOL7,
ENPP5, WDR12, MAGED2, FNDC3A, ARMH3, CKS2, TLK1, YTHDF2, MORN4, SF3B2, GPR107, APLP2, AIFM1, MAN1A2, ZNF18, LOC102724428, TMC8, AUP1, PAQR7, NUMB, STX12, GFER, SCTR, MLXIPL, USP30,
CDT1, BST2, PIGM, AKAP1, MBTPS2, ENSA, MYCBP, SNX17, AKAP8, FTSJ3, ISYNA1, RBM26, ARHGAP18, GLOD5, SCAMP4, GDF6, UBA2, FNBP4, AP1G1, COG5, C1GALT1C1, MARK3, CCDC181, NDRG2, AGBL2,
ZC3H18, GPER1, HSP90B1, TXNRD2, KLHL14, TGOLN2, CMTM4, KRT40, RBM8A, CLEC11A, SCGB2A1, KIAA0753, ARVCF, CENATAC, B4GALT6, KAT6B, TRIR, SLC18B1, PFN1, TBC1D16, RABL6, TRPV2, GAA, ACSL3, SAFB2,
NONO, ZFC3H1, TSR3, SEMA4C, CCNT1, ACOT8, CCR9, DHX38, TLR9, ASAH1, RPUSD4, PELP1, KLF3, GUSB, NRSN2, PRDM5, DISP1, MSI2, BBS9, DNALI1, HEATR9, HDDC3, IGFL2, ENTPD4, NELFB,
KASH5, FAM117A, KHDRBS2, DCAF11, NKAIN2, SEPHS1, DBN1, LTBP4, SLC44A2, GPR132, PTCHD4, ATRN, CLOCK, PTPN21, HNRNPK, EIF4A3, TACR1, SARNP, DNAJB14, HNF1B, HNRNPLL, FAT4, VAMP7, SHMT1, CTPS2,
ANXA9, SYT5, ZNF44, CHERP, DAPL1, HEMK1, CCIN, AACS, BIRC2, LRRC31, PPP1R13L, WFDC5, GIPC3, EFCAB10, VAV2, TAPBPL, ZBTB10, TXLNA, TPST1, PTPRQ, CSH2, ZNF70, KDM3B, TMIGD1, BACE2,
CLINT1, MYO7B, USP22, ZMYND19, PIF1, ZMYM3, AQP3, GSR, ANKAR, TMPRSS11D, CAMLG, TMEM39A, SUCO, ABCA3, UBXN4, ZNF875, AKAP13, A4GALT, UBE4A, DCAF4, RBM42, MTA2, CBR1, PLA2G4C, PEX14,
STARD9, GNL3L, CATSPERB, GMEB1, TCP11L1, BASP1, NAP1L1, LDAF1, LAMP1, RTP5, ARHGEF17, AKAP7, GOLGA4, RUNDC3A, ADNP, NDUFA8, GBGT1, TRAPPC5, PDSS1, SRPK1, FMNL2, TOPBP1, PLIN3, NCBP2, POLR3E,
TANC2, BRD7, EDC4, DHX9, SPIN2B, EVC2, OR6T1, H3C13, ZBED4, CCDC172, PIGL, KIF23, SAMSN1, HEXB, NR5A2, ROBO3, ACO2, RERG, ENTREP1, SLC38A11, CD52, REC8, WBP4, MSANTD3-TMEFF1, CUL3,
GSTZ1, ZNF280A, APTX, ABCB8, COX5B, KIAA1191, UBE2K, USP14, LRRTM3, RMND5A, TFDP2, YTHDC1, IRF9, LMAN2L, SMARCA4, ZSWIM7, SNX30, TRPM1, SMAD1, IL13, PDCD10, ABRACL, RNF115, DCLRE1A, COX6B1,
PKD1, IFITM1, C2CD2, ACTL6A, ABCA9, CSNK1D, GJD4, B4GALNT2, MKX, AP5Z1, MTIF3, NUP155, LAMTOR4, PALB2, ADGRF4, UCK1, DCTN2, BZW1, TRIM7, ASAP2, CEACAM19, ANKS6, SCARF2, BEND6, SCRN3,
ENPP2, AAGAB, PPP1R8, CTNNA3, IRF2BP2, RNF38, GDPD2, WDR75, PSME3, MAPK4, JDP2, LRP6, HPS3, WDR73, TMEM35B, ODAD1, KANK2, KPNB1, ZNF768, H3C7, GBA2, ALMS1, ZBTB20, DNAJC13, UPRT,
ARID1B, PAK1IP1, PRELID1, CRISP1, CNTNAP3, TCF7, IGF2BP3, CBLL1, KHSRP, SPAG16, CPSF7, CAPNS1, CELF1, MANF, DSTN, EXOC4, LRRC53, CCDC97, TBC1D12, POLRMT, FGL1, MYEF2, GLYR1, ZNF322, NREP,
ANTKMT, ZBTB39, IMMP2L, SLC10A4, MIF4GD, MRTFB, PLEKHH3, ZMYM5, PNPLA6, ANGPTL1, ALG1, FLACC1, USP12, FAM13B, CDHR5, ASAP1, PCSK4, TPD52, GATA6, INHBA, FKBP15, ZAR1L, EPG5, MMUT, MRE11,
BTBD8, PPFIBP2, VAV3, EIF2S1, BNIP3L, RBBP8NL, PPP4R3A, TMEM87A, WAPL, CNTROB, NUB1, CLTB, COQ8A, ZNF541, CPSF2, TRMT5, EPCAM, UBA5, GALNT1, QRICH1, EPHA8, PHF10, SUSD4, ABI1, IL10,
HTRA1, FSIP2, DOK1, NXF1, ZNF660, TSNAXIP1, FAXDC2, SCN9A, DNPEP, OR2AK2, YY2, SLC51B, TMEM192, MAST3, TBL1X, TKT, ZKSCAN4, IRF3, POFUT2, GABPB1, MOSPD3, FKBP7, CYB5B, CPT1C, SLC35F6,
PCYT1B, TENM2, PEX19, CHMP2A, CSRP2, RNF113A, PHF23, TTF1, TMPPE, DDO, H3-5, TMC5, SYF2, ZBTB3, FKBP3, SRSF1, EFTUD2, PSMA5, PSMC2, OLA1, GJA5, SPART, PCTP, DEK, PUS1,
PRPF39, TRAP1, BCL3, H3-4, PSMD13, TMEM18, FUBP3, PAPOLA, GIMAP2, SCD, ZNF792, TRAF3IP2, ESCO1, ZNF707, PAXX, SFT2D2, NR3C1, SLC35A2, MSRB1, RAD51, GIT2, RGS6, PPY, ALDH1A1, ADI1,
STAC, ZFAND1, SUCLG2, SALL1, TM9SF3, CFAP20, ABHD2, ZNF445, ZSCAN30, RAB5A, COPE, ZNF608, CNTNAP3B, COG6, THRAP3, PSMA4, ANKRD31, LDOC1, TMED4, MRPS22, SUN2, AMZ1, RORA, STARD3NL, EMC3,
ALYREF, U2AF1, PHF2, RNF4, MTM1, TESMIN, SMYD2, TRPM6, RAMAC, PMEPA1, DNAJC18, NDUFB6, FUS, PRKD1, STX10, EMSY, LRRC57, SAXO5, DCP1B, RNF114, SOX8, HEBP2, GCC1, SRRT, CYP4B1,
FRRS1, IKZF2, RNF31, NNT, SPTY2D1, H3-3B, TBC1D15, MPZL3, EIF4A2, HUNK, MYBBP1A, THOC6, KLHDC8B, GANC, NFE2L1, USP20, DGCR8, PRRC1, HPGD, IFIT3, TRIM58, KMT2D, SOCS2, PPDPF, THBS1,
TNKS2, WASHC5, HIPK2, SLC4A8, ATP6V1G1, PLOD1, PLAAT5, VMA12, DCPS, ERLIN2, CRISPLD1, IRAK1BP1, ATXN7L2, AGBL5, NT5E, SERTAD2, EIF3CL, DEFB118, ECI2, PIP4P2, IRAK3, MAN1B1, SERBP1, EIF3G, HIP1,
EFNB1, LRPPRC, DACH2, CCNT2, SLC6A14, IL1RAPL1, SMARCA2, MBOAT2, PLP1, EVX2, MYO5B, MAP4, GALNT6, KLF14, SLC39A9, RNF26, PRPF31, LAMTOR5, PROKR2, HS2ST1, PHLPP1, CRH, ITPKC, RPS12, ARMH1,
HLX, AGTRAP, NPIPA2, USP46, FAM186A, UQCRB, PPIL2, TM9SF2, E2F4, DNAJB1, ARCN1, GRINA, RDH14, SLC25A27, SLC4A11, COX6C, GABRG3, CDCA2, LARP7, RNF10, SMAP1, HARS1, SMPD1, ANKRD11, RETSAT,
TMEM245, PLRG1, PHB1, PRKAB2, TMEM132C, PCYT1A, ZFP36L2, KCNIP4, DHRS13, ISG15, USP6NL, EIF2S2, ANKRD42, TCF25, FARSA, ZNF233, SVIP, DDX59, ZNF146, SGSH, CD276, PNLIPRP3, SPIDR, NEURL1B, TOP3A,
ACADM, TTC32, BRD3, ATG4B, PLA2G15, CKAP5, PPP2R3C, DCST1, ROMO1, FBXL4, CRY1, UCP3, HINT1, EDDM3A, ADAMTS14, ZC3HAV1, NCOA5, MAG, ATP5IF1, KXD1, TMEM65, PARP11, NKPD1, POLD1, PGAP6,
NPM3, ANAPC5, PIGQ, ERCC4, LRPAP1, NSFL1C, ZFAND2A, ZNF507, TRIM66, FUNDC2, MMP10, SRP54, CCDC69, GON7, SDF2L1, GET4, SPEF1, ZBTB37, PTGDS, CHCHD4, SETD6, DDB2, ZNF609, ZSCAN16, SEC62,
ADIG, ZNF687, SPAM1, ARL13B, SLC8A1, RPS10, ZNF554, FAT3, ZNF280D, CTSA, BIN3, ISG20L2, SF3A2, ZNF428, GKN1, ADGRG3, TRAPPC12, LRP5, CNOT12, MED19, NTRK2, RNF40, ATP5PD, BPIFB3, IFT20,
MCRS1, CCDC117, PQBP1, ZNF813, PREB, NAALAD2, TOPORS, HMGN3, ZBTB7C, ALG13, KCNK16, SLC7A6OS, N4BP1, RAB17, EIF2AK3, SYBU, CREBL2, SENP7, TNFSF14, SIAE, BCAS4, BET1L, TDG, USP17L18, YIPF4,
FAM169A, TUBG1, LYPD6, MEGF6, OXR1, GOLM2, PDZD9, LAPTM5, ELP2, MICU1, TRIM44, CLCN6, TBX2, FAM227A, LSM12, GPR3, SRP72, ECHS1, TPBG, SOCS1, MC5R, ZNF165, ZCCHC8, LNPEP, COPS5,
CEP85, KHDRBS1, ARFGAP2, RTP3, EMX1, SMPDL3B, ZDHHC23, ISCA2, CD36, ATIC, VRK3, DR1, FAM241B, COPG1, CTSD, TESC, FUCA1, P4HB, PHEX, ZBTB44, SPPL3, DOCK7, MFSD11, KIAA0930, MYDGF,
OR4K15, GLG1, SMTNL2, RAVER2, MRPL19, ANKRD33B, PLD2, LRBA, RPA3, YJU2B, ZNF683, ATP5PF, GARIN1B, TJP3, RANGAP1, HSF1, MACROD1, OR13C3, SUPT7L, NARS1, FGFR1OP2, FANCL, GPR139, PDZD11, KLHL29,
SHISA3, RCOR3, KRT37, VGLL4, LNX2, RAB11A, SAAL1, SKIC8, CSTF1, MAB21L3, LIN28A, ZNF300, IDUA, APBA1, CCDC158, AKAP8L, MCPH1, MCAT, WDR81, DNAJA1, FARP2, TYSND1, ATG9A, KSR1, ROPN1B,
S100A7A, ZNF346, FKBP5, STX2, CAPN7, TUBG2, KPNA6, G3BP2, RPS6KB2, FADS2, TSHZ1, RAB7A, MYOF, TRAK1, UFM1, WIZ, DCTD, CARTPT, SEMA5A, CFAP299, SHTN1, SCAF8, NANS, BICRAL, PPT1,
TBL1XR1, BRF2, MRPS11, DHRS1, WASHC4, MCM3AP, LAMTOR1, RHOU, TMED2, CLDN5, TSPAN32, AKAP11, AFG3L2, WWOX, SMIM29, RHBDD3, RPRD1A, TIMM10, PRPF19, CRIP2, GTF2B, TIMM17B, RIBC1, LAGE3, NPIPA9,
SDHAF2, ARMCX2, CEP97, ZNF83, PIPOX, CCNDBP1, ZNF19, GALE, PDE4D, ERCC5, SLC36A4, KLRB1, ADAMTSL5, NCOA6, DHCR7, CLTC, PCDHB12, GPR135, UBTF, KDM7A, CCDC160, RNF145, HDAC9, RBL2, PRR7,
BMF, TTLL1, EID2, NABP2, GOLGA1, REPS1, PTPN11, PDE9A, TARDBP, LMAN1, KRT19, SMARCAD1, KRT5, SLC27A2, ELF2, APOO, RAB22A, DSN1, SPIN2A, TAF5, NKAP, CCAR2, CANT1, ZNF365, CRCP,
NHLH1, FAM53C, IFITM2, COL19A1, TOR1A, DCXR, LCT, PCP4, ARGLU1, MYB, ANKRD30B, ITGB7, SSC5D, VCP, C1QTNF2, MYOG, RNF122, CDKN1C, PDXDC1, INPP5A, LUC7L2, UBR7, NHLRC2, SLC25A53, TFE3,
NUFIP2, S100A7, TM9SF4, NRK, ADH5, BNIPL, ATL1, PPP2R3A, URB1, TAFA2, KANK1, IQCE, ZFP90, NSUN6, ATP6V1H, SPINK13, TLN1, EME2, RARG, DDX41, MARCHF2, IFT80, CEP350, TGM5, PTGES,
VAPB, INTS1, LACTB2, POMP, MAP7, KCNJ15, HNRNPM, HMGB1, CTSL, DSCC1, RSL1D1, STARD10, SAMD4A, RPS6KA6, PGPEP1, PLXDC1, PRICKLE3, MAP3K8, SLC16A14, KDM2A, OR4X2, ZCCHC2, SRSF2, POLG2, CYSLTR2,
ZDHHC24, KRABD2, PRMT5, SLC12A7, PPP1R3D, UQCRFS1, MAMDC4, DHRS9, PPIB, RPS7, RSAD2, HDX, NRN1L, PIWIL3, NPC1, VPS37C, SKA1, USO1, UTS2B, GSTO2, DEAF1, RPL27, LRRC59, TULP4, DDAH1,
SACS, ZC3H14, PHACTR3, TESK2, SF3A3, LRRC8D, ZNRF1, ZHX3, SPOCK1, DOK4, MID1IP1, LIFR, KRT38, WFDC2, TNPO1, THUMPD2, THSD7B, USP17L10, ANKRD16, CNBD2, IVL, LMNB1, MCHR1, FXR1, PAICS,
KBTBD8, SORT1, RTRAF, EYA2, PRMT8, EDDM3B, NOP58, SLC6A8, MEF2D, HDAC10, RPS25, IFFO2, RSPH14, XRCC6, PACS1, MS4A8, CLMN, PPEF1, HMGCLL1, BARHL1, DRICH1, APH1A, SRRM1, CALHM3, ZNF544,
HMGN5, SPECC1, ZNF280B, QPCT, ALCAM, CRHR2, TUBGCP6, COPS6, FRAT1, UTP11, GLI2, KIAA1217, TYK2, NUDC, COG3, RASSF2, HDGFL2, SUMO1, PHOSPHO2, ZC3H4, PSMD2, PLEKHA7, PTPRB, GOT2, UQCRC1,
GLYCTK, RELA, RRP8, RAB30, SETD1A, PIH1D2, PODXL2, CARMIL2, DPY19L3, OR14K1, HS6ST2, RITA1, ATP5ME, ICA1L, ST3GAL1, RAB12, TNFRSF1A, PNPLA8, GPR63, ANKRD9, BANF2, AGA, CIMIP2A, COPA, PDS5B,
PURB, DUSP15, NUMA1, TDRD3, GPR21, ARHGEF3, RAD21, SFMBT1, ILF2, ZBTB5, HPN, EIF4EBP3, GDF10, ISOC2, SP100, CLEC2D, CARD10, LSM6, ZSCAN2, MAN2A2, TCEA2, TMEM143, LMNA, MOK, TRAK2,
IFT70A, GET3, GMPPB, RNF215, RNF144A, SMIM24, GALNT12, BICRA, OTUD7A, FAM43A, SYVN1, TXNDC5, CLEC3A, TRIP11, TMEM182, RTN1, DTNB, RPL26L1, DERL2, APEX1, PPARD, SHLD2, TP53RK, PCYT2, CAPRIN1,
LXN, RBM12, SLC25A17, YIPF6, IFT70B, SYAP1, BUB1, PRICKLE2, PECR, UGGT1, HNRNPAB, RALGAPA2, CSRNP3, NRCAM, CLPSL2, PATL1, NR1D1, SRD5A1, USP44, APOBEC3A_B, OXSR1, SMAD2, MUC4, LDLRAD4, KLHL30,
LAMTOR3, OR6P1, PRPF4, CCDC47, CEP152, TRIM59, H1-1, TOP1MT, GJA10, SLC37A1, TMEM9B, GDI2, TRA2B, TMEM141, CDK9, FHIP2B, PLXDC2, GGTLC2, ANAPC10, SPAG5, TOMM22, SNRNP40, LRCH3, SERINC4, PLEK,
PURG, GTF2I, DDIT4, UBXN7, GALNT11, SCARB2, MSMP, TAS1R1, RAD54L, IFNB1, PRXL2B, SNX9, ACVR2A, TPD52L2, HNRNPC, GSX1, NOAZFP, RPL26, SH2B3, UBLCP1, DPP7, SSR1, PDCD2, LPAR3, ZSCAN18,
PLEKHG4B, ESF1, HDAC2, TWSG1, SLC50A1, SPATA12, IDH3B, KARS1, CCNG1, DUSP5, BLOC1S6, GTF2E1, HMGN2, ARHGEF28, ATP1B1, MORN1, FAM193B, BLM, METTL21C, RBKS, TRMT2A, AFAP1L1, SSMEM1, SNAI1, KRT7,
FAM162A, SYT6, MX1, HSD17B4, CCDC184, NDUFB5, PPP1R14B, ZFR, GAR1, RASA2, IDH1, CCDC40, GALT, AIMP2, ALLC, EPHA7, YPEL5, SOAT1, MRPS26, PRRG4, TTLL6, FES, LMBRD1, CLEC1B, GSC2,
URB2, HSPA9, SLC3A1, NXNL2, UMAD1, RAB9A, CTTN, RAB3IP, ZRANB3, PNPO, ZC2HC1A, CPVL, NUTM1, UNC13C, MCCC1, TOLLIP, DUOX1, LPCAT2, PALS1, CCDC12, EPS15L1, SRSF11, CENPI, SMOC1, H2BW2,
CTNNA1, MAPT, RAB11FIP2, ASRGL1, AQP12B, GPR137C, TBC1D19, EWSR1, NFYB, MED4, PPA1, USP42, MS4A6A, TM9SF1, PHF6, ANK3, IRF2BPL, ATP7A, SLC1A5, ZNF593, HMHB1, ATP8A2, TMEM37, LARP4, SRSF9,
LRRC43, DNASE1L3, COG4, TMEM165, ARMC5, ECI1, ZNF134, CFAP251, TBC1D20, DNAJC10, RNF14, TTI2, ZNF559, SMAP2, SGO1, UCN, RNF43, ARL13A, HOXA5, SPCS2, TMEM128, HDAC4, ALKBH5, P2RY2, PALM3,
TRIP12, RFX3, PROX2, BORCS7, PCDHA4, DSTYK, OR7C2, CLIC4, TADA2B, MAGI1, CLDN8, SUPT4H1, TIPE3, DEFB132, BCL2L15, ECE1, COPS3, TLX3, SAFB, BYSL, ESPN, MAP3K4, FITM1, OCIAD1, KLF9,
TNRC6A, CAND2, RAD51B, ST20-MTHFS, SLC38A10, EFNB2, SRFBP1, DQX1, TAPT1, FAXC, SWI5, AKT2, UBAC1, SUGP1, NUCB2, DUOXA1, GPAT4, CSRNP2, RPL5, CLCC1, RMDN3, BPIFB6, RBM5, OR51T1, CRACDL,
GPR27, TCTA, NAP1L5, XRCC4, KRT24, GOLGB1, PPEF2, SMYD3, SHE, SEMA3E, PGF, DDX56, ANKS3, SPX, PDE10A, SEMG2, SLC31A2, ILKAP, ZNF569, SLC37A2, RER1, RAET1E, NAXE, CNOT4, PNN,
MAGT1, EXTL2, TPST2, GLYATL3, ADAM7, GLIS1, SS18L1, NHP2, PARM1, ARFGEF2, SEC23IP, MED15, CCDC82, BSG, EVI5L, SF3B3, HAT1, CNTD1, PSMB7, MELK, TLE1, BAG5, STARD3, SENP6, PTBP1,
FKBP14, AMT, MKRN2, RNF214, P4HTM, MCFD2, PKP4, TOP2B, KLKB1, MORF4L2, AHCY, CST8, GNPTAB, ATRX, SCAMP2, CAMK1D, ITIH5, EIF5, C1GALT1, MRPS15, COX8A, ELOVL2, TMT1B, IRX6, ZNF396,
BEND4, TEP1, RNF222, EPC2, AMDHD1, EZR, CENPE, SYT13, AGL, CANX, NUCB1, CACNA1D, HGSNAT, CMAS, GOLGA2, KGD4, SANBR, RTF1, EDIL3, UBQLN2, RNF19B, TMEM205, PIP4K2C, USP17L15, USP17L20,
NPFFR1, MYO1B, PHIP, IRF2BP1, S100Z, UCHL5, RUVBL2, YWHAZ, CLCN4, DENR, BSDC1, PRDX1, ZNF671, IDH3A, CNTF, NLRP13, GM2A, MAU2, CRYL1, PHF5A, WDR89, CALM2, HHIP, APOBEC3C, THOC3,
IL2, STX8, OTUD7B, SPATA21, PIK3C2A, MIGA1, ERN1, PHF11, GRAP, DNAJB6, ACHE, NPIPA8, CREB3L1, ZNF140, MESD, SMIM14, PLCG2, HNRNPA3, HTR1D, ARHGEF33, USP17L21, MPRIP, LMNTD2, ARHGAP35, ANP32A,
HNRNPF, RSL24D1, CYP2R1, GTF2F2, CCT3, AGPS, CPNE7, SLC30A2, PLXNB2, COA6, TMEM109, FXR2, CAPZB, RNF121, NCSTN, NIPAL3, CCDC91, SEMA3G, TUFM, FJX1, ARSD, VEPH1, VPS26B, ZNF3, EIF3J,
ALDH9A1, PRAG1, RCAN2, SLCO1B1, ANKLE1, ZNF169, HECTD2, ERP29, TMED9, RAB3GAP1, CARD8, CAB39, ADAMTS18, YKT6, GLO1, ARF1, CDC42EP3, PIGB, SYT10, MDH2, LRRC45, GRK3, DCTN1, TNFRSF10B, ZNF397,
PTRH2, NPIPA5, KLHL31, COPZ1, OR8K1, PCBP3, PABPN1, LCN10, PKIG, HM13, NCK2, NEMP1, SNX2, PROKR1, ILF3, DLG1, TECPR2, EPHA6, GOLPH3L, SLCO4C1, SSR3, TOMM20, NAP1L2, FLT3LG, VMO1,
EPHA1, DDX23, NSDHL, ITM2B, KLC4, GABRA4, CCDC186, AREG, FST, ARFRP1, ZRANB2, METTL1, SMPDL3A, PXMP4, TMED3, TPM4, TRIM73, CCDC102B, TNFRSF10C, DBNL, ILRUN, RGS7BP, PRDM8, CCDC124, SLC36A1,
ZNF132, NARS2, NCCRP1, RB1, TOR1AIP1, FAM89A, PTPN9, NELFA, CEP76, HSPA5, IRF2, ETV3, NUDT17, ABR, ZKSCAN3, DPPA2, QRSL1, RASGRF2, MPP7, ARSF, TBC1D13, GPATCH8, MGMT, CDK12, STAG2,
IGFBP6, LRRC75B, ZNF782, RFX5, IGF2, TBCEL, ELAVL1, PDK4, VPS26C, INIP, CCDC85B, DEPDC7, RNASE11, HAL, NEUROG2, PPM1G, GBA1, USP28, ZNF646, HOXA9, SEC24D, DNAI4, TCIRG1, ADAMTS10, FAM180B,
B4GALT2, GFM1, ENDOG, KCTD3, POC1B, ASCC2, MANBA, NOL4L, SETD3, CTSV, TMEM229B, SLC5A1, AGR2, ARHGAP12, N4BP3, TRAPPC3, RASGRP4, TMUB2, SLC52A3, TTC17, BCLAF3, NPM1, G3BP1, VASP, UPF1,
SLC23A3, GALM, TUBGCP4, S100G, SIL1, HPS6, VTI1A, TALDO1, ECM1, ADGRG4, ZNF579, MRPL32, NMT2, ARL3, LNPK, STX17, HNRNPU, KIF5C, SACK1G, PHF14, PNCK, TNS4, EDA, RLN3, GORASP1,
CST9, LIPT2, PARP12, SESN2, ATF6, SPTB, KLHL20, HDGF, RALY, GZMM, OCRL, WASHC2A, RMND5B, DDX52, DNAJC1, PUSL1, PLEKHM3, SH3BP2, STXBP2, DUSP10, PKNOX2, TMPRSS3, RBMXL1, ZFP28, GPR150,
MRPL16, ZDHHC20, HEXIM1, FAM50A, ECPAS, ZNF470, SOWAHB, HEXIM2, ATXN1, DNAJB11, CEP72, FOCAD, VPS29, MRPL49, IPO4, SMAGP, CEP78, TXNDC16, USF1, FMR1, OS9, GAMT, TRIM67, RRBP1, DBI,
CPSF6, STAC2, FDXR, ESR2, SART3, ZFHX4, NSUN2, U2AF1L4, TBX3, ARL11, TOM1, XRN2, EFNA1, THOC2, CAPN1, NME7, CST3, PPCDC, PAFAH1B1, GATA4, PROM2, TRIM35, ACMSD, FADD, URM1,
MEPCE, NOSTRIN, SMN2, NT5C, CPSF4L, TSLIG3B, LARP6, CHD1L, SLC5A6, FBH1, INTS12, HEMK2, RAD9A, PFKM, PRKX, MPST, BAIAP2, TIFA, PRR16, RP9, KBTBD2, PRDX2, ENAH, EFNA5, COA3,
CCP110, ATM, HYLS1, PLCXD1, NXPE3, SNAI2, OR51Q1, CDK17, ACE, JARID2, PEX5, ZBTB45, HMGCL, NUP50, POLR2B, DENND2B, OXNAD1, FAM120B, CCAR1, LRRC4C, RAB5B, ARL2, CRY2, CHI3L2, GSPT1,
OR6K3, FAM174A, REPIN1, VPS8, KANSL2, ITGB1, RPL15, MN1, LANCL1, RPN2, RETNLB, CHTOP, PCDH18, DNAAF1, PVRIG, HSCB, PNKP, OAS2, PTPN13, SCN3B, GASK1B, SPINDOC, EIF3K, CCDC93, CMYA5,
KTN1, TENT4A, DEFB106B, POU2F1, DCAF1, MOCOS, TRPC5, COPB2, TMEM150C, CD59, WRNIP1, TTC28, SNX21, STK26, STK11IP, ICOSLG, OIT3, EMC1, WBP1, PPARG, REEP5, ZNF614, MAP10, SF3A1, DDX46,
SAMD14, GCA, NDUFA12, LOC102724197, SPTLC3, OLFM1, PRAF2, COA1, TMOD3, AMIGO2, SBNO1, PCSK9, CDC42SE2, TMEM52, EEF1D, DAB2, GCC2, CIAO1, MARCHF10, ABCB9, DDRGK1, ASB10, SPDL1, KYAT3, POU6F1,
LAP3, PTGR2, PSMA6, TAAR1, PHF12, PITPNA, SEC61A2, CCDC88C, SETD9, TUSC3, DCC, SPINK2, OXTR, PCDHB11, SRSF6, LRRC8C, CT83, CLYBL, NCAPD3, USP17L2, SKOR1, CST11, WDR35, CDC14A, STK40,
PCDHB10, CDK16, CYB5R1, SRPX2, INO80E, LKAAEAR1, GSTK1, MYO10, ZNF513, RANBP3, ZSCAN20, ALKBH1, CRELD2, FCHSD1, PIAS1, ZNF75D, SV2A, ENTHD1, ZBTB17, DEPDC1B, CCDC68, RIC1, SRPK3, OR13D1, SFSWAP,
XPA, DNAJC17, RPL36, SCAI, CDH26, FAM3C, PTTG1IP, TIGD7, GRPEL1, RASSF4, ERGIC1, SNRPD3, MRPL55, SACK1F, YIPF2, HNRNPA2B1, HSP90AB1, ZNF207, SETDB2, MFAP3, MDM2, ITGA2, MRPL52, ZCCHC24, EXOC7,
ULK3, EN1, EXOC3L2, TMPRSS4, DERL1, DNAH10, PITPNB, MFSD6, SLC27A3, GOLIM4, PCGF1, NIPA1, TAF15, EP400, ZNF618, SLU7, TLCD4, CSDC2, MTPAP, VRTN, COMT, PLS3, TENM1, SRRM2, FKBP2,
STAU2, NAGA, IFITM3, ERO1B, KIAA0586, NDST2, VPS72, MATK, PTPN2
